Organism: Homo sapiens
Source: Probes & Drugs

Targets (4):
- BCHE (butyrylcholinesterase): biochemical pActivity 4.51
- DAO (D-amino acid oxidase): biochemical pActivity 5.1
- F12 (coagulation factor XII): biochemical pActivity 5.02
- NSD2 (nuclear receptor binding SET domain protein 2): biochemical pActivity 5.01

Compound: PD183095
